Organism: Homo sapiens
Source: ChEA3 tissue library, all tissues
Content: genes co-expressed with the factor in samples of this tissue

Co-expressed genes (300):
RSPO2 DGKB TRIM67 RP11-9J18.1 RP11-206F17.2 FBXW10B WNT8B PRDX2P3 PTAR1 TMEM161B RP11-146E13.5 COX10 ZNF678 PRKAA2 GLP1R RSPO3 HCRT KLHL11 SLC67A1-AS RPS15AP18 ZNF529 RP11-496I2.5 WDR88 TMEM135 HACD3
TEX21P U40455.1 GNRH1 ZNF100 FNBP1L CHORDC1 PDCD2L ARB2A OLFM5P FGF19 RP11-344E13.1 TVP23CP1 VSTM2A GPR142 ZNF146 RP5-1097F14.1 SLC16A9 HNRNPDLP2 MACROH2A2 SEC31B TPGS2 PTK6 ZNF160 AL008723.1 ZNF603P
MPP2 TPST1 LTA JAM2 CECR2 RP11-611L7.2 BTF3L4 PPM1E BICD1 RP11-351O1.4 PCDHB2 SLC25A14 OR2L13 ZZZ3 TRIM23 PHIP MSMO1 SLC44A5 RP5-867C24.1 RP11-168A11.4 MGA NREP PHF6 YWHAQ SMC3
DMD TUBB2B NETO2 TUSC3 WDR48 CCP110 SPIN1 OR7A19P IL3 JAKMIP3 CXADR CD24 ATXN7L3B KYAT1 GCSH FYB2 JAKMIP2 CABLES2 TBC1D19 SERBP1 CIAPIN1 TMEM35A AC096775.2 NCBP2 HAUS6
CTD-2542C24.3 POLR3A PGAP4 SLC25A32 TET1 CEP350 RNF17 IPO5 SRGAP2C NINL JPT1 PLCH1 ZNF689 CUL1 POLI CEP57L1 PHYHIPL TMEM267 MFAP2 ZNF791 HSPH1 RP11-54I5.1 ZNF879 MAP1B ARID3B
SRP9 ZFP3 SLX4IP MAGED1 KDM5B SPIN3 RBBP4 GSTA4 DACH1 MRFAP1 FANCF UBA2 CNTNAP2 GULP1 GCSHP5 CDH2 SEPHS1 BEND4 TUBA1A MRFAP1L1 RP11-454F8.2 NAE1 MYH10 GRSF1 PARP2
RFPL3S TUNAR RPL29P3 AC073072.1 TAF9B POLR2B CSNK2A1 BMP3 RCN2 SSB SNX27 RP11-411B10.8 CIMAP1D TRO RP11-318K12.3 FIMP1 ZNF416 THNSL1 PRIM1 LRP6 LIN28B FOXRED1 MAGI1 NIPSNAP1 FAM222B
SUMO2P19 INA HNRNPDL CBX2 ZNF850 IARS1 AGAP6 ANKRD27 AK3P3 NUP133 FAM171B ZNF682 XRCC6 SHPRH KLHL15 BBS4 CROT HNRNPR BOD1 ZHX1-C8orf76 MAD2L1 DYNC1LI1 IRS4 BMS1P9 TEAD2
BMS1P11 SNX13 NUDT11 STON2 BLCAP OR7A5 MTERF2 MINPP1 PFN2 DHX40 YTHDF2 OR51B8P EMC6 DNAJB7 ZNF681 COX15 CLASP2 CENPV COCH DPYSL5 ZNF134 MDH1B CSTF2T AC124312.1 ZNF711
ZNF525 PTMAP1 DLX5 RUVBL1 SMARCA5 ZSWIM5 SQLE TUBB CSE1L CICP4 G3BP2 CTD-2302E22.5 WASF1 DRAXIN VRTN FSAF1 FBXL13 CBX3 AC011155.1 GOLGA1 HSDL1 TCAF1P1 RP11-405L18.4 CRMP1 LRRN1
CTD-2515H24.1 SCGB2B2 TRIM71 TIPIN ANOS1 ASXL3 TUBB2A RPL15 AK4 ZNF542P VWA2 RPAP1 ORC5 LDAH UCHL1 AC079807.3 USP11 ACBD6 TRIM36 CCT2 DPY19L3 STPG4 PNMA8A PNPT1P1 PTBP2
RPRD1A SERF1B MTERF1 CDK7 C4orf46 RP11-494M8.1 ATXN10 RFC3 BUB1B EPB41L5 NAXD UBE2E3 COPS8 SALL2 MLLT11 ENOPH1 DTD1 PIAS1 RPS21P4 POMT1 ALMS1 CTD-3222D19.2 HMGB3 RIIAD1 DOK5

Transcription factor: ZNF607 (zinc finger protein 607)
